# PD230682

Organism: Homo sapiens
Source: Probes & Drugs

Targets (4):
- ALDH1A1 (aldehyde dehydrogenase 1 family member A1): biochemical pActivity 4.4
- GAA (alpha glucosidase): biochemical pActivity 4.25
- LMNA (lamin A/C): biochemical pActivity 5.35
- RORC (RAR related orphan receptor C): biochemical pActivity 4.53
